Organism: Xenopus laevis
Source: Gene Ontology annotations
Aspect: biological process
Evidence codes: IMP mutant phenotype

Genes annotated directly (2):
- chrd.S (chordin, gene 1 S homeolog): acts upstream of or within, IMP PMID:8001117
- lhx1.L (LIM homeobox 1 L homeolog): acts upstream of or within, IMP PMID:12530965

Further genes annotated to more specific terms (44):
- ccdc88c.L (coiled-coil domain containing 88C L homeolog)
- esr1.L (estrogen receptor 1 L homeolog)
- tert.L (telomerase reverse transcriptase L homeolog)
- pld6.S (phospholipase D family member 6 S homeolog)
- inhbb.L (inhibin subunit beta B L homeolog)
- nodal2.L (nodal homolog 2 L homeolog)
- mdfic.S (MyoD family inhibitor domain containing S homeolog)
- dand5.S (DAN domain family member 5, BMP antagonist S homeolog)
- frat2.S (FRAT regulator of Wnt signaling pathway 2 S homeolog)
- nodal.L (nodal growth differentiation factor L homeolog)
- lrrfip2.L (leucine rich repeat (in FLII) interacting protein 2 L homeolog)
- smad6.L (SMAD family member 6 L homeolog)
- foxa4.L (forkhead box A4 L homeolog)
- prickle1.S (prickle planar cell polarity protein 1 S homeolog)
- nodal1.L (nodal homolog 1 L homeolog)
- dhrs3.L (dehydrogenase/reductase (SDR family) member 3 L homeolog)
- nodal5.L (nodal homolog 5 L homeolog)
- dvl1.L (dishevelled segment polarity protein 1 L homeolog)
- gdf3.S (growth differentiation factor 3 S homeolog)
- edil3.L (EGF like repeats and discoidin domains 3 L homeolog)
- fzd7.S (frizzled class receptor 7 S homeolog)
- dvl2.L (dishevelled segment polarity protein 2 L homeolog)
- tdrd5.L (tudor domain containing 5 L homeolog)
- grem1.L (gremlin 1, DAN family BMP antagonist L homeolog)
- cer1.S (cerberus 1, DAN family BMP antagonist S homeolog)
- pou5f3.3.L (POU class 5 homeobox 3, gene 3 L homeolog)
- tbx20.L (T-box 20 L homeolog)
- ctnnb1.L (catenin beta 1 L homeolog)
- setdb2.S (SET domain bifurcated 2 S homeolog)
- aldh1a2.L (aldehyde dehydrogenase 1 family member A2 L homeolog)
- foxh1.L (forkhead box H1 L homeolog)
- wnt11b.L (wingless-type MMTV integration site family, member 11B L homeolog)
- prickle1.L (prickle planar cell polarity protein 1 L homeolog)
- fzd7.L (frizzled class receptor 7 L homeolog)
- ror2.L (receptor tyrosine kinase like orphan receptor 2 L homeolog)
- pou5f3.2.L (POU class 5 homeobox 3, gene 2 L homeolog)
- wnt11.S (Wnt family member 11 S homeolog)
- hwa.L (huluwa L homeolog)
- pgat.L (Primordial germ cell-associated transcript protein L homeolog)
- tbxt.S (T-box transcription factor T S homeolog)
- rlim.S (ring finger protein, LIM domain interacting S homeolog)
- rlim.L (ring finger protein, LIM domain interacting L homeolog)
- rspo2.L (R-spondin 2 L homeolog)
- wnt8a.L (Wnt family member 8A L homeolog)

GO term: axis specification
The establishment, maintenance and elaboration of a pattern along a line or around a point.
Identifier: GO:0009798
Parent terms: is a pattern specification process
Child terms with annotated genes: embryonic axis specification (14); oocyte axis specification (3); anterior/posterior axis specification (22); dorsal/ventral axis specification (11); left/right axis specification (6)
